Organism: Homo sapiens
Source: miEAA, GO Annotations indirect mature

microRNAs (9):
hsa-miR-1207-5p, hsa-miR-146a-5p, hsa-miR-187-3p, hsa-miR-26b-5p, hsa-miR-31-5p, hsa-miR-320a-3p, hsa-miR-335-5p, hsa-miR-423-3p, hsa-miR-615-3p

microRNA set: CD4-positive, alpha-beta T cell activation (GO:0035710)
